Organism: Xenopus tropicalis
Source: Alliance of Genome Resources disease annotations
Evidence codes: IEA electronic annotation

Associated genes (2):
- hars2 (histidyl-tRNA synthetase 2): implicated via orthology, IEA based on HARS1 (Hsa), HTS1 (Sce)
- hars1 (histidyl-tRNA synthetase 1): implicated via orthology, IEA based on HARS1 (Hsa), HTS1 (Sce)

Disease: Charcot-Marie-Tooth disease, axonal type 2W
A Charcot-Marie-Tooth disease type 2 that has material basis in heterozygous mutation in the HARS gene on chromosome 5q31.
Identifier: DOID:0110162
Synonyms: AUTOSOMAL DOMINANT CHARCOT-MARIE-TOOTH DISEASE TYPE 2W; CHARCOT-MARIE-TOOTH DISEASE, AXONAL, AUTOSOMAL DOMINANT, TYPE 2W; Charcot-Marie-Tooth disease type 2W; Charcot-Marie-Tooth neuropathy, type 2W; CMT2W
Parent terms: is a Charcot-Marie-Tooth disease type 2; is a autosomal dominant disease
